# galactokinase activity

Organism: Caenorhabditis elegans
Source: Gene Ontology annotations
Aspect: molecular function
Evidence codes: IBA biological aspect of ancestor; IEA electronic annotation

Catalysis of the reaction: D-galactose + ATP = alpha-D-galactose 1-phosphate + ADP + 2 H+.

Genes annotated directly (1):
- tag-96 (GHMP kinase C-terminal domain-containing protein;Galactokinase): enables, IEA; IBA

Identifier: GO:0004335
Parent terms: is a phosphotransferase activity, alcohol group as acceptor; is a carbohydrate kinase activity
